# ZMIZ1 MEL cell line mm9

Organism: Mus musculus
Source: Enrichr library ENCODE TF ChIP-seq 2015
Set type: target genes near binding peaks of a transcription factor in ChIP experiments
Resource: http://genome.ucsc.edu/ENCODE/downloads.html

Genes (1391):
0610009L18Rik, 0610039K10Rik, 1110006O24Rik, 1110038B12Rik, 1600014C23Rik, 1700001G11Rik, 1700003D09Rik, 1700018L02Rik, 1700045H11Rik, 1700066M21Rik, 1700105P06Rik, 1810009A15Rik, 1810012K16Rik, 1810030O07Rik, 2010109A12Rik, 2310033P09Rik, 2310040G24Rik, 2410006H16Rik, 2810403D21Rik, 2810408A11Rik, 2810408I11Rik, 2900060B14Rik, 4833418N02Rik, 4921524J17Rik, 4921531C22Rik,
4930413G21Rik, 4930426L09Rik, 4930473A02Rik, 4930558J18Rik, 4930578M01Rik, 4931440J10Rik, 4931440P22Rik, 4933405D12Rik, 4933421O10Rik, 5730408K05Rik, 5730460C07Rik, 6330418K02Rik, 9130221H12Rik, 9330179D12Rik, 9530027J09Rik, 9530052E02Rik, A230020J21Rik, A330035P11Rik, A530013C23Rik, Abcb4, Abcb8, Abcb9, Abhd1, Abhd11, Abhd16a,
Abhd5, Abraxas1, Acaa2, Acap2, Acer3, Acly, Acot13, Acot8, Acot9, Actb, Actg1, Acy3, Adam10, Adpgk, Adrb2, Aff1, Agpat1, AI413582, AI846148, Ak3, Akap8, Akr7a5, Aldh2, Aldoa, Alg13,
Alyref2, Amd1, Amd2, Amdhd2, Amigo3, Ammecr1, Angptl4, Ankib1, Ankle1, Ankrd10, Ankrd9, Anxa4, Ap1s2, Ap3b1, Apc, Aplp2, Appbp2, Appbp2os, Arf1, Arf4, Arhgap21, Arhgdig, Arid1b, Arid5a, Arih2,
Arl15, Arl6ip1, Arln, Arpc2, Arrdc2, Arrdc3, Asb1, Atad1, Atat1, Atf4, Atg4d, Atg9b, Atn1, Atp11c, Atp1b2, Atp1b3, Atp23, Atp2a2, Atp2b1, Atp2c1, Atp5f1c, Atp6ap1, Atp6ap2, Atp6v0c, Atp6v0c-ps2,
Atrip, Atrx, Atxn2, AV051173, Avil, Avpi1, AW146154, Azin1, B3galt4, B3gnt2, B4galt7, Bag5, Baiap2, Bbof1, Bbs10, BC005537, BC020402, BC029214, BC029722, BC031181, BC037034, BC037704, BC048644, BC056474, BC107364,
Bcat2, Bcl2, Bcl2l11, Bcl2l2, Bid, Birc5, Bkgd, Bltp3a, Bmpr2, Bora, Brcc3, Brd2, Brd3, Brd4, Brpf3, Brwd1, Brwd3, Btbd2, Btf3l4, Btg1, Btg2, Btk, C130036L24Rik, C1d, Ca1,
Ca9, Cab39l, Cabyr, Cacnb1, Calm1, Calm2, Calr, Caprin2, Casp9, Cat, Catsper2, Cbln3, Ccdc78, Ccdc85b, Ccdc97, Ccm2, Ccnb1, Ccnb2, Ccnd2, Ccni, Ccnyl1, Cct3, Cd24a, Cd48, Cd68,
Cd81, Cdc25c, Cdc37l1, Cdc42se1, Cdk10, Cdk13, Cdk16, Cdk6, Cdkn1b, Cebpb, Cenpa, Cenpi, Cep95, Chac1, Chchd7, Chka, Chml, Chmp2a, Chrac1, Chrnb1, Chtop, Ciao2a, Cimip2a, Cited2, Cited4,
Cldn6, Clec16a, Clhc1, Clic1, Clk1, Cln5, Cmtm7, Cnbd2, Cnot6l, Coa8, Commd5, Comt, Cop1, Cops8, Coq10a, Cox20, Cox4i1, Cox6b2, Coxfa4l2, Cplane1, Cpt2, Cr1l, Crat, Creb1, Creg1,
Crip1, Crk, Cry2, Cryl1, Cse1l, Csnk1a1, Csnk1d, Csnk2a1, Csrnp2, Cstf2, Ctbp1, Cth, Ctnnb1, Ctps1, Ctps2, Ctu2, Cul4b, Cul7, Cyb5a, Cyb5r3, Cyc1, Cyp20a1, Cyp2u1, D17H6S53E, D2hgdh,
Dalrd3, Dapk3, Dcaf17, Dcaf8, Ddb1, Ddhd1, Ddi2, Ddit3, Ddit4, Ddrgk1, Ddx3x, Ddx3y, Ddx5, Ddx6, Def6, Dennd4b, Dennd6a, Dexi, Dhx37, Diablo, Dkc1, Dap3, Dlx1, Dmac2l, Dmtf1,
Dnaja1, Dnaja4, Dnajb14, Dnajc3, Dnajc5, Dnase1l1, Dnase2a, Dph7, Dpp4, Dr1, Drc8, Dusp1, DUSP13, Dusp2, Dusp28, Dync1h1, Dyrk2, E130112N10Rik, E130317F20Rik, E230016M11Rik, E4f1, Eapp, Edc4, Edf1, Eef1a1,
Eef1akmt1, Efcab11, Efnb1, Efr3a, Egr1, Ehd4, Eif1, Eif1b, Eif2b5, Eif3j1, Eif3j2, Eif3m, Eif4a1, Eif4e2, Eif4ebp3, Eif4g1, Eif5a, Elk4, Elmo3, Elmod3, Elovl1, Emc4, Emc8, Eml4, Endog,
Eno2, Eno3, Entpd5, Ep400, Epb41, Epor, Eps15l1, Ercc5, Ercc6, Ergic1, Errfi1, Esyt2, Etv3, Ext1, Ezr, F730035M05Rik, Faap100, Faf1, Fahd1, Fam107b, Fam117a, Fam120a, Fam120aos, Fam131a, Fam227b,
Fasn, Fbxl12, Fbxl22, Fbxo30, Fbxw11, Fdx2, Fech, Fibp, Fkbp1a, Fkbp4, Flna, Flot1, Flvcr1, Fnbp1, Fnip1, Focad, Foxo3, Foxred1, Frat2, Fth1, Ftl1, Fut8, Gabpb1, Gadd45a, Gadd45b,
Galnt1, Ganab, Ganc, Gapvd1, Gart, Gas5, Gata1, Gba2, Gcat, Gch1, Gclc, Gcn1, Gdpd1, Gemin6, Get3, Gfpt1, Gfpt2, Ggnbp2, Gls, Glud1, Glul, Gm10069, Gm10548, Gm10649, Gm13032,
Gm13271, Gm13283, Gm13286, Gm13375, Gm14164, Gm14379, Gm14634, Gm16998, Gm17801, Gm19710, Gm1976, Gm20324, Gm20337, Gm9776, Gnai2, Gnai3, Gnb1l, Gnl3, Gpatch11, Gphr, Gpi1, Gps2, Gpsm3, Gpx1, Gpx4,
Gramd2a, Grcc10, Gse1, Gstcd, Gstp1, Gt(ROSA)26Sor, Gtf2a1, Gtf2b, Gtf2f1, Gtf2h5, Gtf3c6, H1f0, H1f1, H1f2, H1f3, H1f4, H1f5, H1f6, H2-D1, H2-DMa, H2-L, H2ac1, H2ac10, H2ac11, H2ac12,
H2ac13, H2ac15, H2ac18, H2ac19, H2ac20, H2ac21, H2ac22, H2ac23, H2ac25, H2ac4, H2ac6, H2ac7, H2ac8, H2ax, H2az1, H2bc1, H2bc11, H2bc12, H2bc13, H2bc14, H2bc15, H2bc18, H2bc21, H2bc22, H2bc23,
H2bc24, H2bc26, H2bc3, H2bc4, H2bc6, H2bc7, H2bc8, H2bc9, H3c1, H3c10, H3c11, H3c13, H3c14, H3c15, H3c2, H3c3, H3c4, H3c6, H3c7, H3c8, H3f3b, H4c1, H4c11, H4c12, H4c14,
H4c16, H4c17, H4c18, H4c2, H4c3, H4c4, H4c6, H4c8, H4c9, Hacd3, Hagh, Haghl, Hapstr1, Haus3, Hax1, Hbegf, Hdac7, Hdgfl2, Heatr5b, Hectd4, Herpud1, Hes6, Hexim1, Higd1a, Hint3,
Hip1r, Hira, HIST1H2AP, Hivep1, Hmga1, Hmga1b, Hmgb2, Hmgb3, Hmgxb3, Hmox2, Hnrnpab, Hnrnph1, Hnrnpll, Hnrnpu, Hoxb13, Hp1bp3, Hprt1, Hsd17b10, Hsd17b8, Hsf2bp, Hsp90aa1, Hsp90ab1, Hspa5, Hyal3, Hycc1,
Hyls1, Iars2, Id1, Ids, Idua, Ier2, Ier3, Ier5, Ifi35, Ifnar1, Ifnar2, Il17ra, Ilkap, Inafm1, Ing1, Inka1, Ino80c, Insig1, Ints12, Ints6, Ints6l, Irf2bp2, Irs2, Itch, Itih3,
Jak1, Jdp2, Jmjd8, Jpt1, Junb, Jund, Kash5, Kat6a, Elk1, Kcnn4, Kctd10, Kctd20, Kdelr3, Kdm5b, Khk, Khnyn, Kidins220, Kif11, Kin, Kiss1r, Klc1, Klf13, Klf3, Klf6, Klf7,
Klhl12, Kmt2a, Kmt5b, Kpna4, Krcc1, Krit1, L2hgdh, Lamp2, Lamtor4, Lasp1, Lats1, Ldhal6b, Ldlrap1, Leo1, Lgals1, Lgals9, Litaf, Lmln, Lmna, Lmntd2, Lmo4, Lnx2, LOC100504703, Lrch3, Lrmda,
Lrpap1, Lrrc58, Lrsam1, Lsm14a, Lsm2, Lsm7, Luc7l, Luc7l3, Lyl1, Lypla1, Macroh2a3, Mad2l1, Mad2l1bp, Madd, Maea, Bap1, Malat1, Malt1, Maml1, Maml3, Man1a, Man1a2, Man2a1, Man2b1, Map2k2,
Mapk1, Mapkap1, Marchf3, Marcksl1, Marveld1, Mat2a, Mavs, Mbd3, Mbd6, Mcl1, Mecr, Med14, Med21, Med22, Mef2a, Mettl8, Mfsd11, Mia2, Mid1ip1, Minpp1, Mipol1, Mir106b, Mir126a, Mir142, Mir17,
Mir17hg, Mir18, Mir1894, Mir191, Mir19a, Mir19b-1, Mir207, Mir20a, Mir21a, Mir25, Mir3064, Mir3082, Mir3091, Mir345, Mir425, Mir503hg, Mir5114, Mir5131, Mir5133, Mir5136, Mir546, Mir92-1, Mir93, Mirlet7b, Mirlet7c-2,
Mllt11, Mgat2, Mogs, Mon1a, Mospd1, Mphosph8, Mphosph9, Mpnd, Mrpl40, Mrpl41, Mrpl51, Mrpl57, Mrps16, Mrps18b, Mrps26, Mrps6, Msantd2, Msl3, Msto1, Mt1, Mt2, Mtcp1, Mtfmt, Mtmr12, Mtrfr,
Myl12a, Myl12b, Myl6, Mylip, Mzt1, N4bp2, Nabp1, Naga, Nap1l4, Nars2, Nat10, NAT6, Ncapd2, Ncaph, Ncbp2, Ncbp2as2, Ncoa1, Ndfip1, Ndfip2, Ndrg1, Ndst2, Ndufa12, Ndufa13, Ndufa7, Ndufaf3,
Ndufb10, Ndufv2, Neat1, Nek8, Nelfb, Neurl4, Nfat5, Nfkbia, Nfrkb, Nfs1, Nfyb, Ngly1, Nherf1, Nhlrc4, Nin, Nit1, Nkiras2, Nkrf, Nmrk1, Myc, Nop2, Nos1ap, Nprl3, Nr3c2, Nsun4,
Nt5dc3, Nucleolin, Nudt18, Nufip2, Nxf1, Oat, Ocrl, Ofd1, Oma1, Opn3, Orai3, Os9, Ostf1, Ostm1, Oxsm, P2ry1, P4ha1, P4hb, Pacc1, Padi3, Pafah1b1, Paip2, Pals1, Pank1, Parp16,
Parp6, Particl, Patz1, Pbrm1, Pcif1, Pcyox1, Pdha1, Pdia2, Pdia3, Pdia6, Pdik1l, Pdlim5, Pdpk1, Pdzd8, Pex39, Pex6, Pfdn2, Pfn1, Pgrmc1, Pheta2, Phf14, Phf7, Phf8, Phip, Phlda2,
Phykpl, Pi4ka, Pif1, Pigl, Pigq, Pik3c2b, Pik3r1, Pim2, Pim3, Pip4k2a, Pithd1, Pitpnc1, Pitpnm1, Pkm, Pkn1, Pkp2, Plaat3, Plag1, Plcb4, Plec, Plekhm2, Plekho2, Plod1, Pnp, Pnpla7,
Pnrc1, Pnrc2, Poldip2, Poldip3, Polg2, Poln, Polr1c, Polr1d, Polr2a, Polr3k, Pomp, Pop5, Porcn, Ppan, Ppia, Ppib, Ppp1ca, Ppp1r10, Ppp1r12a, Ppp1r1b, Ppp1r2, Ppp1r35, Ppp1r3e, Ppp1r8, Ppp2r2a,
Ppp3ca, Ppp4c, Pptc7, Pqbp1, Prdx1, Prdx4, Prdx5, Prex1, Prkag1, Prkar2a, Pkd1, Prodh, Prpf38b, Prpf39, Prps1l3, Prrg1, Cap1, Psen2, Psma3, Psmb4, Psmd2, Psmd9, Ptbp1, Ptma, Ptms,
Ptpa, Ptpn11, Ptpn2, Ptpn7, Ptpra, Ptprcap, Ptprv, Pttg1, Pus3, Pxylp1, Pygl, Pygo2, Qsox1, R3hdm4, R74862, Rab11fip3, Rab21, Rab26os, Rab29, Rab35, Rab3d, Rab43, Rack1, Radx, Ranbp1,
Rap2c, Rasd1, Rassf7, Rb1cc1, Rbbp6, Rbbp7, Rbfa, Rbm14, Rbm3, Rbm38, Rbm3os, Rcc2, Rchy1, Rcn2, Rcor1, Rcor2, Rdm1, Retsat, Rev1, Rgp1, Rhbdf2, Rhoa, Rhot1, Ripk3, Rnaset2a,
Rnd1, Rnf103, Rnf138, Zfp36, Rnf146, Rnf149, Rnf151, Rnf166, Rnf167, Rnf19a, Rnf19b, Rnf225, Rnf34, Rnf5, Rnft1, Rnu11, Rnu12, Rock2, Romo1, Rpl10a, Rpl12, Rpl13, Rpl14, Rpl23a, Rpl28,
Rpl32, Rpl36, Rpl36a, Rpl36al, Rpl7a, Rplp0, Rplp1, Rps2, Rps21, Rps25, Rps27a, Rps27l, Rps28, Rps8, Rras, Rrn3, Rrp1b, Rrp36, Rsrp1, Rtf1, Rusc2, Rxfp4, S100a1, S100a13, Sac3d1, Samd1,
Samd8, Sap30l, Sapcd2, Sar1a, Sars1, Sbf1, Scaf1, Scaf8, Scand1, Scaper, Scarna17, Scd2, Scfd1, Sco2, Sde2, Sec24a, Selenbp1, Selenoi, Selenom, Senp3, Senp5, Sephs2, Serac1, Serinc3, Sertad1,
Sertad2, Sesn2, Setd1b, Setd5, Setdb2, Sf3b1, Sh3bgrl3, Shfl, Shld2, Simc1, Sirt1, Ska1, Ska3, Slc16a13, Slc16a3, Slc1a5, Slc20a1, Slc22a3, Slc25a11, Slc25a15, Slc25a28, Slc25a29, Slc25a30, Slc25a33, Slc25a39,
Slc25a43, Slc25a5, Slc26a1, Slc2a1, Slc30a6, Slc35a2, Slc35e2, Slc35g3, Slc38a2, Slc3a2, Slc40a1, Slc45a3, Slc48a1, Slc5a3, Slc5a5, Slc61a1, Slc66a1, Slc7a5, Sltm, Slurp1, Smad5, Smg5, Smg6, Smim1, Smim5,
Smurf2, Snap29, Snapc1, Snapc5, Snhg1, Snhg12, Snhg3, Snhg5, Snhg8, Snhg9, Snora16a, Snora24, Snora43, Snora44, Snora61, Snora62, Snora64, Snora65, Snora68, Snora69, Snora70, Snora78, Snora7a, Snord104, Snord12,
Snord15b, Snord22, Snord38a, Snord42a, Snord42b, Snord47, Snord49a, Snord49b, Snord4a, Snord52, Snord55, Snord57, Snord58b, Snord65, Snord68, Snord83b, Snord91a, Snord95, Snord96a, Snord99, Snrnp25, Snx1, Snx13, Snx30, Snx6,
Acat2, Socs7, Sod1, Son, Sox12, Sp4, Spag5, Specc1l, Spem1, Spg11, Spmap1, Sppl2b, Sppl3, Spryd7, Spsb2, Sptan1, Sqstm1, Add1, Srgn, Srpk1, Srpra, Srr, Srsf2, Srsf3, Srsf5,
Srsf6, Srsf7, Ssb, Ssh2, Stard3, Stat6, Stc2, Steep1, Stk17b, Strada, Strn, Stt3b, Stub1, Stx12, Stx2, Styx, Sub1, Sumf2, Sun1, Surf1, Surf2, Suv39h1, Syf2, Syncrip, Syvn1,
Taf10, Taf12, Taf13, Taf1d, Taf4, Taf4b, Taf5, Tagln2, Taok1, Tapbpl, TAZ, Tbc1d10c, Tbc1d13, Tbc1d20, Tbc1d25, Tbc1d5, Tbc1d8, Tbl3, Tbrg3, Tceanc, Tcta, Tdp1, Tdp2, Tdrd3, Tektip1,
Tent5a, Terc, Tfg, Tgfb1, Thap6, Tifa, Timm17b, Timm8a1, Tiparp, Tkfc, Tkt, Tlcd1, Tle4, Tm9sf2, Tm9sf3, Tmcc2, Tmco4, Tmem120b, Tmem126a, Tmem131l, Tmem164, Tmem165, Tmem19, Tmem42, Tmem50a,
Tmem79, Tmem87a, Tmem97, Tnf, Tnfaip2, Tnfrsf12a, Tnnt1, Tnpo2, Tnrc6c, Tob1, Tomm22, Tomm6, Tomm6os, Tor1aip1, Tor1aip2, Tor1b, Tpi1, Traf4, Traf7, Trap1, Trap1a, Trappc2, Trappc4, Trib3, Trim28,
Trim35, Trim39, Trir, Trmt112, Trmt2a, Tsacc, Tsc22d2, Tspan31, Tspan32, Tspoap1, Tssk6, Ttc14, Ttc38, Ttc7, Tti2, Ttyh2, Tuba1c, Tuba4a, Tubb4b, Tubb5, Tusc2, Txn1, Txndc12, Txnip, Txnrd2,
U2af1, Uap1, Uba6, Ubb, Ubc, Ube2a, Ube2d-ps, Ube2e1, Ube2i, Ube2j1, Ube2w, Ube2z, Ube3b, Ube4a, Ubl5, Ubqln2, Ubr1, Ufsp1, Ugdh, Uimc1, Ulk1, Ulk2, Unc13d, Upf3b, Uqcc1,
Uqcc5, Uqcr11, Urgcp, Usp11, Usp27x, Usp33, Vamp8, Vapa, Vars1, Vars2, Vav1, Vcl, Vegfa, Vma12, Vps25, Vps8, Was, Washc1, Wbp1, Wdr13, Wdr44, Wdr55, Wdr83, Wipi2, Wsb1,
Yipf3, Ypel2, Yy1, Zbtb1, Zbtb25, Zbtb37, Zbtb42, Zbtb9, Zc3hav1l, Zdhhc17, Zeb2, Zer1, Zfand3, Zfand5, Zfas1, Zfp1006, Zfp119b, Zfp219, Zfp229, Zfp236, Zfp251, Zfp318, Zfp36l1, Zfp36l2, Zfp414,
Zfp513, Zfp652os, Zfp655, Zfp667, Zfp691, Zfp7, Zfp866, Zfx, Zic5, Zmat1, Zmiz2, Zmym1, Znfx1, Zrsr2, Zswim3
